indole-3-acetic acid
Homo sapiens, DSigDB

Evidence: text mining of abstracts

Genes named with it (72):
- OPN1LW (opsin 1, long wave sensitive): PMID 23473565, 24450654, 23177207, 23090432, 24578577, 22509133
- BBS9 (Bardet-Biedl syndrome 9): PMID 23307120, 24659386, 23388477, 22980641, 24510403, 24369617
- TP63 (tumor protein p63): PMID 23737757, 21394084, 22138577, 24388525, 24369434
- FABP4 (fatty acid binding protein 4): PMID 21645408, 21700457, 22318676, 23924631, 21396822, 22112447
- SLC7A1 (solute carrier family 7 member 1): PMID 21228492, 23738953, 20796083, 20217418, 22437146, 23684274
- HMOX1 (heme oxygenase 1): PMID 22284711, 24331413, 24331413, 21673093, 24366686, 21784139
- DCLK2 (doublecortin like kinase 2): PMID 23722561, 23073004, 22429691, 23224581, 24078598
- CRY1 (cryptochrome circadian regulator 1): PMID 20088903, 21457375, 20133010, 20202166, 22681544
- AURKB (aurora kinase B): PMID 21511515, 21569134, 21435053, 23160141, 24894996, 23152332
- ATP4A (ATPase H+/K+ transporting subunit alpha): PMID 20232906, 23399407, 21849817, 23041192, 22407646, 20234181
- PCNA (proliferating cell nuclear antigen): PMID 22921914, 22699776, 20423613, 20423613, 24709147, 21357490
- ARL14 (ARF like GTPase 14): PMID 23749813, 23299420, 24903751, 22658222, 20230485, 24362628
- ARF5 (ARF GTPase 5): PMID 22527388, 22264733, 24710426, 22827953, 24485461, 22751359
- PRDX2 (peroxiredoxin 2): PMID 24211579, 23321285, 22303277, 20345608, 24786101, 22442424
- CYP2C8 (cytochrome P450 family 2 subfamily C member 8): PMID 23289750, 24135442, 24119207, 24119207, 24563545
- MMVP1 (myxomatous mitral valve prolapse 1): PMID 24465665, 21441245, 23167545, 21701259, 21668865, 23686948
- KRT6B (keratin 6B): PMID 23206231, 21910774, 21547455, 24035544, 22260052
- NLRP1 (NLR family pyrin domain containing 1): PMID 22965747, 22778149, 24570356, 21707801, 23990918, 21450938
- CARD16 (caspase recruitment domain family member 16): PMID 22912415, 23093358, 24868039, 21301219, 25063454, 23436173
- AGO1 (argonaute RISC component 1): PMID 23487304, 20453116, 24386476, 24386476, 20854682, 20854682
- ARRB1 (arrestin beta 1): PMID 21255165, 23987513, 24120642, 20605455, 21653785, 21666052
- PGP (phosphoglycolate phosphatase): PMID 23427992, 19944476, 20383059, 23073023, 21668865, 23553337
- UBE2K (ubiquitin conjugating enzyme E2 K): PMID 24573537, 20504967, 21311953, 23289750, 23007971, 20071375
- HLA-DRB5 (major histocompatibility complex, class II, DR beta 5): PMID 22580686, 22669825, 23518585, 21045165, 22334497, 21954460
- ARF6 (ARF GTPase 6): PMID 24723401, 24094462, 21693516, 23483289, 23144218, 20007966
- GGH (gamma-glutamyl hydrolase): PMID 20705182, 22142622, 22233288, 24291089, 23048016, 23386477
- SPINK1 (serine peptidase inhibitor Kazal type 1): PMID 23671653, 21904111, 22902691, 23613914, 22016421, 23299665
- GSTK1 (glutathione S-transferase kappa 1): PMID 20109239, 21900741, 20135200, 20935176, 24663444
- HPD (4-hydroxyphenylpyruvate dioxygenase): PMID 23319550, 23759547, 23872272, 19669952, 24663444, 23943848
- IL3 (interleukin 3): PMID 24051655, 23319550, 20504967, 22433459, 24691578, 24649892
- IGSF9 (immunoglobulin superfamily member 9): PMID 21448006, 21904872, 20627068, 20627075, 24642706, 23731054
- MYB (MYB proto-oncogene, transcription factor): PMID 22409484, 24218492, 23555702, 24902892, 20870452, 24654806
- MPO (myeloperoxidase): PMID 23649651, 20583293, 23878523, 24751069, 22246792, 20400322
- ARF1 (ARF GTPase 1): PMID 21457368, 24443494, 24485461, 20505355, 24369434
- COX8C (cytochrome c oxidase subunit 8C): PMID 24571056, 21873296, 23281875, 23500712, 23705659
- PIN4 (peptidylprolyl cis/trans isomerase, NIMA-interacting 4): PMID 21435053, 23594295, 21030506, 23583551, 23673979, 20129931
- DECR1 (2,4-dienoyl-CoA reductase 1): PMID 23188833, 22652060, 22899086, 21511905, 23963673, 23451091
- UBL5 (ubiquitin like 5): PMID 23396598, 20653905, 21900740, 21258209, 24586663, 20712616
- PLAAT1 (phospholipase A and acyltransferase 1): PMID 23519456, 20961799, 24433169, 22629277, 20053799
- ACOX2 (acyl-CoA oxidase 2): PMID 22936939, 21873296, 21873296, 23647215, 21388706
- IL5 (interleukin 5): PMID 23396598, 23715527, 22698285, 24003052, 23211744, 24663343
- REXO1L1P (REXO1 like 1, pseudogene): PMID 22564455, 19707886, 24249834, 24249834, 21561640, 20681975
- ARF4 (ARF GTPase 4): PMID 22977118, 23878229, 20164142, 19969544, 21779177, 21937677
- LAX1 (lymphocyte transmembrane adaptor 1): PMID 23087694, 23087694, 21084292, 21297156, 21297156, 22211518
- CYGB (cytoglobin): PMID 22108406, 24350702, 20008451, 24135442, 24861751, 23190519
- CFB (complement factor B): PMID 23572821, 24591725, 24401956, 23584547, 23717320, 21847031
- CBLL2 (Cbl proto-oncogene like 2): PMID 24051655, 24045020, 21910774, 24035544, 24427162
- NAAA (N-acylethanolamine acid amidase): PMID 21700457, 21511900, 23684976, 21954460, 21828289
- LNPEP (leucyl and cystinyl aminopeptidase): PMID 23504274, 20511434, 23773576, 23455431, 23292365
- CROT (carnitine O-octanoyltransferase): PMID 24791483, 22228229, 24792421, 21290147, 24094462
- CSF2RA (colony stimulating factor 2 receptor subunit alpha): PMID 24591051, 23319551, 20040060, 24875793, 23500713, 20951600
- RAP1B (RAP1B, member of RAS oncogene family): PMID 21911380, 19969544, 23001036, 23129621, 22443269, 20363771
- COLEC11 (collectin subfamily member 11): PMID 21976484, 23293954, 22318676, 20223761, 20154152
- TNFRSF10B (TNF receptor superfamily member 10b): PMID 24803293, 22507071, 23283559, 22608525, 23653565, 22619471
- ATP8A2 (ATPase phospholipid transporting 8A2): PMID 23136372, 24798203, 23071251, 22911780, 21900741, 23524662
- DYNLL1 (dynein light chain LC8-type 1): PMID 20498067, 21665516, 22645499, 20729639, 22902703, 24291090
- RASGRF1 (Ras protein specific guanine nucleotide releasing factor 1): PMID 23355543, 23355543, 23915272, 22492845, 21551390, 24388525
- LBX1 (ladybird homeobox 1): PMID 23939433, 24056047, 22827849, 24002214, 22855831, 24642937
- ACSL1 (acyl-CoA synthetase long chain family member 1): PMID 21535259, 21645149, 21645149, 22409726, 22884412, 20511490
- CDT1 (chromatin licensing and DNA replication factor 1): PMID 21081694, 22639627, 23087694, 22911780, 22911780, 20581123
- PPP2CB (protein phosphatase 2 catalytic subunit beta): PMID 23888933, 20080776, 23167545, 21701259, 23686948
- OPTN (optineurin): PMID 24930721, 22645571, 23615468, 23756818, 21757997, 24427162
- ROS1 (ROS proto-oncogene 1, receptor tyrosine kinase): PMID 22476465, 23603963, 23603941, 24465999, 23095998, 23299434
- TG (thyroglobulin): PMID 24043780, 24654932, 22773752, 23424247, 24443495
- SIL1 (SIL1 nucleotide exchange factor): PMID 22534682, 24082498, 21912218, 23573044, 23569752, 23572969
- CDKN2A (cyclin dependent kinase inhibitor 2A): PMID 20512651, 21421811, 23613275, 21735233, 22912871, 24366032
- ETF1 (eukaryotic translation termination factor 1): PMID 21897127, 22318676, 21396822, 22112447, 23645259, 21481033
- SHBG (sex hormone binding globulin): PMID 20592799, 21822062, 24424095, 24051655, 20348352, 20152813
- ACACA (acetyl-CoA carboxylase alpha): PMID 19793078, 22809685, 22838835, 22580689, 20632186, 24598313
- REEP5 (receptor accessory protein 5): PMID 21119060, 23571218, 22822207, 23213410, 23396601, 20007966
- FBXW10 (F-box and WD repeat domain containing 10): PMID 22042293, 23812082, 22466420, 23539280, 22466576, 20139162
- CACFD1 (calcium channel flower domain containing 1): PMID 20514542, 21223391, 24744428, 23551229, 24711289, 23025792
